GO term: autosome
Species: Sus scrofa
Database: Gene Ontology annotations
Description: Any chromosome other than a sex chromosome.
Identifier: GO:0030849
Parent terms: is a chromosome
Aspect: cellular component
Evidence codes: IEA electronic annotation

Genes annotated directly (2):
- SYCP1 (synaptonemal complex protein 1): located in, IEA
- SIN3B (SIN3 transcription regulator family member B): located in, IEA
